Organism: Danio rerio
Source: Alliance of Genome Resources disease annotations
Evidence codes: IEA electronic annotation

Associated genes (3):
- kita (KIT proto-oncogene, receptor tyrosine kinase a): implicated via orthology, IEA based on KIT (Hsa), Kit (Mmu)
- kitb (KIT proto-oncogene, receptor tyrosine kinase b): implicated via orthology, IEA based on KIT (Hsa), Kit (Mmu)
- snai2 (snail family zinc finger 2): implicated via orthology, IEA based on SNAI2 (Hsa)

Further genes annotated to more specific terms (6):
- myo5aa (myosin VAa)
- mlphb (melanophilin b)
- myo5ab (myosin VAb)
- rab27a (RAB27A, member RAS oncogene family)
- mlpha (melanophilin a)
- myo5b (myosin VB)

Disease: piebaldism
An integumentary system disease characterized by congenital absence of melanocytes in areas of the skin and hair that has material basis in heterozygous mutation in the KIT gene on chromosome 4q12.
Identifier: DOID:3263
Synonyms: cutaneous albinism; partial albinism; PBT; piebald trait
Parent terms: is a autosomal dominant disease; is a Albinism
Child terms with annotated genes: Griscelli syndrome (6)
